Organism: Drosophila melanogaster
Source: FlyEnrichr library GO Molecular Function 2018
Set type: genes annotated to a Gene Ontology molecular function

Genes (11):
CG4612, elav, fne, hfp, Hrb27C, pAbp, Rbp6, shep, snf, ssx, Sxl

Gene list: poly(U) RNA binding (GO:0008266)
